# Hereditary folate malabsorption

Organism: Homo sapiens
Source: Orphanet rare diseases and associated genes

Hereditary folate malabsorption (HFM) is an inherited disorder of folate transport characterized by a systemic and central nervous system (CNS) folate deficiency manifesting as megaloblastic anemia, failure to thrive, diarrhea and/or oral mucositis, immunologic dysfunction and neurological disorders.

Associated genes (1):
- SLC46A1 (solute carrier family 46 member 1): disease-causing germline mutation(s)

Identifier: ORPHA:90045
Parent terms: is a Disorder of folate metabolism and transport; is a Intestinal disease due to vitamin absorption anomaly; is a Rare syndromic intellectual disability without multiple congenital anomalies/dysmorphic syndrome; is a Constitutional megaloblastic anemia due to folate metabolism disorder; is a Syndrome with combined immunodeficiency
